Organism: Rattus norvegicus
Source: Alliance of Genome Resources disease annotations
Evidence codes: IEA electronic annotation

Associated genes (1):
- Pik3ca (phosphatidylinositol-4,5-bisphosphate 3-kinase, catalytic subunit alpha): implicated via orthology, IEA based on PIK3CA (Hsa)

Disease: Cowden syndrome 5
A Cowden syndrome that has material basis in heterozygous mutation in the PIK3CA gene on chromosome 3q26.
Identifier: DOID:0081001
Synonyms: Cowden disease 5; CWS5; PIK3CA CONSTITUTIONAL SYNDROME
Parent terms: is a autosomal dominant disease; is a Cowden syndrome
